Gene set: Microcephaly-polymicrogyria-corpus callosum agenesis syndrome ORPHA:171703
Species: Homo sapiens
Database: Enrichr library Orphanet Augmented 2021
Set type: genes associated with a disease
Resource: http://www.orphadata.org/

Genes (102):
ANKRD44, AOAH, ARHGAP9, ARRDC5, BIN2, C11orf21, C16orf54, CARD8, CCR2, CD2, CD244, CD247, CD28, CD300A, CD3E, CD3G, CD40LG, CD5, CD6, CD8A, CD8B, CD96, CRTAM, CST7, CTSW,
CX3CR1, CYTH4, DISC1, E2F3P1, EOMES, FASLG, FCRL6, FGFBP2, GBP5, GIMAP1, GIMAP4, GIMAP5, GIMAP7, GNLY, GPR171, GPR174, GPR65, GVINP1, GZMA, GZMB, GZMH, GZMK, ICOS, IL18RAP, IPCEF1,
ITGAL, ITK, JAML, KCNA3, KLRB1, KLRG1, KLRK1, LILRA1, MEFV, MYO1F, NKG7, NLRC3, PIK3R5, PRF1, PROK2, PSTPIP1, PTGDR, PTPRC, PYHIN1, RGS18, SAMD3, SCML4, SELL, SH2D1A, SIRPB1,
SIRPG, SLA, SLA2, SLAMF6, SNX20, TAGAP, TBX21, THEMIS, TIGIT, TMEM71, TNFSF8, TRAF3IP3, TRAT1, TRAV14DV4, TRAV17, TRAV19, TRAV4, TRBC1, TRBV19, TRBV2, TRGC2, TRGV10, TRGV2, TXK, UBASH3A,
ZAP70, ZNF683
